# Sphingolipid Metabolism

Organism: Mus musculus
Source: SMPDB, Enrichment Map gene sets
Note: members projected from human orthologs

Genes (23):
Acer1 Acer3 Arsa B4galt6 Cerk Degs2 Enpp7 Gal3st1 Galc Gba1 Gla Glb1 Kdsr Neu3 Plpp1 Sgms1 Sgpl1 Sgpp2 Sphk2 Sptlc1 Sptlc2 Ugcg Ugt8a

Identifier: SMP0000034
